Organism: Homo sapiens
Source: miEAA, NPInter mature

microRNAs (90):
hsa-miR-103a-2-5p, hsa-miR-107, hsa-miR-1245a, hsa-miR-125a-3p, hsa-miR-1283, hsa-miR-140-3p, hsa-miR-155-3p, hsa-miR-15b-3p, hsa-miR-16-1-3p, hsa-miR-181a-3p, hsa-miR-181b-5p, hsa-miR-181c-3p, hsa-miR-181d-5p, hsa-miR-186-3p, hsa-miR-187-3p, hsa-miR-18a-3p, hsa-miR-18b-3p, hsa-miR-192-3p, hsa-miR-195-3p, hsa-miR-199a-3p, hsa-miR-199b-3p, hsa-miR-203a-3p, hsa-miR-204-5p, hsa-miR-2053, hsa-miR-208a-3p,
hsa-miR-208b-3p, hsa-miR-211-5p, hsa-miR-214-3p, hsa-miR-222-3p, hsa-miR-223-3p, hsa-miR-29b-2-5p, hsa-miR-3065-3p, hsa-miR-30a-3p, hsa-miR-30b-3p, hsa-miR-30c-1-3p, hsa-miR-30d-3p, hsa-miR-30e-3p, hsa-miR-31-3p, hsa-miR-3129-5p, hsa-miR-3133, hsa-miR-3143, hsa-miR-3164, hsa-miR-32-3p, hsa-miR-34b-3p, hsa-miR-373-3p, hsa-miR-374a-3p, hsa-miR-374b-3p, hsa-miR-4262, hsa-miR-4269, hsa-miR-4297,
hsa-miR-4311, hsa-miR-4321, hsa-miR-454-3p, hsa-miR-494-3p, hsa-miR-495-3p, hsa-miR-499a-3p, hsa-miR-508-3p, hsa-miR-520d-3p, hsa-miR-520g-3p, hsa-miR-520h, hsa-miR-524-3p, hsa-miR-543, hsa-miR-548a-5p, hsa-miR-548b-3p, hsa-miR-548c-3p, hsa-miR-548d-3p, hsa-miR-548h-5p, hsa-miR-548i, hsa-miR-548j-5p, hsa-miR-548m, hsa-miR-548n, hsa-miR-548p, hsa-miR-548w, hsa-miR-559, hsa-miR-562,
hsa-miR-579-3p, hsa-miR-589-3p, hsa-miR-590-3p, hsa-miR-615-3p, hsa-miR-616-3p, hsa-miR-628-3p, hsa-miR-664a-3p, hsa-miR-761, hsa-miR-802, hsa-miR-875-3p, hsa-miR-885-3p, hsa-miR-921, hsa-miR-935, hsa-miR-936, hsa-miR-944

microRNA set: LRRC8D
